Organism: Xenopus tropicalis
Source: Gene Ontology annotations
Aspect: molecular function
Evidence codes: IBA biological aspect of ancestor; IEA electronic annotation; ISS sequence or structural similarity

Genes annotated directly (6):
- fitm1 (fat storage-inducing transmembrane protein 1): enables, IEA
- fitm2 (fat storage-inducing transmembrane protein 2): enables, IEA; ISS
- mpp2 (MAGUK p55 scaffold protein 2): enables, IBA
- nudt19 (nudix hydrolase 19): enables, IEA
- nudt7 (nudix hydrolase 7): enables, IEA
- nudt8 (nudix hydrolase 8): enables, IEA; IBA

GO term: coenzyme A diphosphatase activity
Catalysis of the reaction: an acyl-coenzyme A or its derivatives + H2O = adenosine 3',5'-bisphosphate + an acyl-4'-phosphopantetheine + 2 H+. This reaction can also use coenzyme A as a substrate.
Identifier: GO:0010945
Parent terms: is a pyrophosphatase activity
